# CCC-5

Organism: Homo sapiens
Source: Enrichr library DepMap CRISPR GeneDependency CellLines 2023
Set type: genes whose CRISPR knockout reduces the fitness of a cancer cell line
Resource: https://depmap.org/

Genes (556):
AARS2, ABHD11, ABHD15, ABRAXAS1, ADAMTSL4, ADAP2, AKTIP, ALG10B, ANKRD11, ANP32E, AP3M2, APOC1, ARID1A, ARMC10, ARMC6, ARPP19, ASB6, ATAD2, ATF1, ATMIN, ATP23, ATP5MC1, ATP5MC2, ATP5ME, ATP5MG,
ATP5PO, BAD, BAZ1B, BBLN, BCAP31, BCDIN3D, BCL9, BIRC6, BLTP2, BOD1, BORCS7, BORCS8, BRAP, BRAT1, BRCA2, BRD2, BRIP1, BSCL2, C11orf68, C12orf56, C12orf57, C16orf86, C17orf58, C4orf46, C8orf33,
C8orf76, CACNB3, CAD, CALCB, CARM1, CARS2, CCDC137, CCDC43, CDC25A, CDK2AP1, CDK6, CELF5, CEND1, CENPF, CENPX, CEP131, CFAP410, CHCHD10, CHRAC1, CHST4, CIAO2A, CIMAP1B, CIZ1, CLK2, CNIH4,
CNPY2, COA5, COASY, COG4, COIL, COMMD6, COMMD8, COMTD1, COPS9, COQ2, CORO6, COX18, COX6B1, CREB3, CRTC3, CRYGD, CS, CTXN1, CXXC1, CYB561D1, CYC1, CYP21A2, CYP27B1, DAND5, DARS2,
DAZAP2, DCAF10, DDN, DHODH, DHRS3, DLX5, DNAJA1, DNAJB6, DOCK5, DOCK6, DPH7, DPM2, DPM3, DPP7, DPY30, DROSHA, DUSP22, DVL3, DYNC1LI1, DYNLT1, DYNLT2B, E2F1, EEF1AKMT3, EGFR, EGR2,
EGR4, EHMT2, ELF3, ELL2, ELOA, EMC4, EMC9, EMX1, ENDOG, EPC1, EPC2, EPOP, EPS8L2, ERAL1, ERLIN2, ESRP2, ESRRA, FAAP100, FAAP20, FAM177A1, FAM219A, FAM50A, FANCF, FAR2, FBLIM1,
FBXL6, FERMT2, FKBP1A, FLOT1, FNIP2, FOXA1, FOXC2, GABRD, GALK1, GAREM2, GAS1, GATA3, GATAD2A, GATD1, GCN1, GDF11, GGTLC1, GIGYF1, GLI1, GLI4, GMNN, GOLGA6B, GOLGA7, GON7, GOT2,
GP1BB, GRHL2, GSTM3, H1-2, H1-4, H2AC21, H2AC25, H2AC7, H2AC8, H3-4, H3C1, H3C10, H3C11, H3C4, H3C7, H4C1, H4C16, H4C3, H4C7, HAPLN2, HARS2, HCFC1R1, HERC6, HEXIM1, HM13,
HMCES, HNF1B, HNRNPA0, HNRNPUL2, HOXB9, HOXC10, HOXC5, HOXC8, HOXD13, HSPA6, HUS1, ICE2, ICMT, IDH3A, IGFLR1, IL9R, INHBE, INO80C, INS, INTS10, IRF2BP1, IRF2BPL, IRS2, IRS4, ISYNA1,
ITGA4, ITGB1, ITGB7, JUNB, JUND, KATNB1, KCNJ9, KCNK7, KEAP1, KIAA1143, KIF18B, KIF2C, KIFBP, KIFC2, KLF16, KLF2, KLF5, KMT2D, KNTC1, KRAS, KRTAP10-9, KRTAP4-3, KRTAP4-8, LACTB, LAGE3,
LAMTOR4, LCN15, LETM2, LIAS, LIG1, LLPH, LMBR1L, LMTK1, LRCH4, LRP1, LRP4, LRRC10B, LRRC73, LSM12, LST1, LTB4R, MAGEH1, MAIP1, MANF, MAP1LC3A, MAP3K11, MARCHF9, MARCKS, MAST1, MAST4,
MBLAC1, MCIDAS, MDK, MEMO1, METTL17, MEX3A, MGAT2, MICOS10, MINDY2, MLX, MMP17, MOGAT3, MPND, MPV17, MPV17L2, MRPL19, MRPL28, MRPL50, MRPL58, MRPL9, MRPS18B, MRPS25, MRPS28, MRPS31, MT2A,
MTRF1L, MXRA7, MYG1, MZF1, MZT2A, NAA38, NAB2, NABP2, NASP, NAT16, NDE1, NDUFA12, NDUFA13, NDUFA3, NDUFA5, NDUFA6, NDUFA7, NDUFA8, NDUFAF3, NDUFAF5, NDUFB11, NDUFB4, NDUFB6, NDUFC1, NDUFS2,
NDUFS3, NDUFV3, NFE2L3, NFKBIE, NISCH, NKX6-3, NPEPPS, NSMF, NSUN5, NT5C, NUDT17, NUTM2A, NXT1, ODR4, OGA, OLFML3, OR1D5, OR1E2, OR2T2, OR4K1, OVCA2, P3H4, PALM, PAQR3, PAQR6,
PARD3, PARD6B, PC, PCNX3, PCOLCE, PDCD5, PDCL, PDS5A, PEF1, PEX11B, PEX6, PFKFB4, PGBDF, PGLS, PHF12, PHF8, PIGS, PIGY, PLAT, PLEKHG6, PLEKHM1, PLPBP, PLPP5, PMVK, PNKD,
POC1A, POFUT4, POLG2, POLQ, POU5F1, PPA2, PPARG, PPM1D, PPM1G, PPP1R1A, PPP1R3E, PPP2R5C, PPP4R3A, PRDX2, PROCA1, PROCR, PRPF39, PRRC2A, PRRC2C, PRRG4, PSMD10, PTBP1, PTGER4, PTMS, PYM1,
QRICH1, RAB11A, RAB11FIP4, RAB26, RABIF, RAI1, RANBP1, RARS2, RDH5, REX1BD, RGP1, RHBDF1, RHOF, RHPN1, RICTOR, RMND5A, RNF26, RNF41, ROPN1L, RPIA, RRP36, RSAD1, RSPH9, RTN3, SACK1C,
SACK1E, SCAND1, SCNM1, SCNN1A, SCO1, SCO2, SCYL1, SDHAF1, SDHAF2, SDHB, SELENOH, SEPHS2, SEPTIN2, SERF2, SETD2, SGCA, SGCE, SGPP1, SH3BP5L, SHARPIN, SHLD2, SIGLEC11, SIMC1, SLC25A10, SLC25A28,
SLC25A38, SLC25A5, SLC27A5, SLC29A2, SLC4A7, SMG8, SMIM3, SMIM7, SNAI2, SNAP29, SNX18, SOCS3, SP1, SPACDR, SPAG4, SPAG5, SPATA33, SPHK1, SPMAP1, SPMIP6, SPOCK3, SREBF1, SRM, SSX5, STARD7,
STX10, SUZ12, SV2C, TADA2A, TAF13, TAF1D, TAF6L, TAX1BP3, TCERG1, TCF7L1, TEAD3, TEFM, TEN1, TEPSIN, TESK1, TFAP2C, THAP3, TIMMDC1, TIPARP, TKT, TLCD1, TM6SF2, TMEM154, TMEM230, TMEM238,
TMEM242, TMEM270, TMIGD1, TOR1AIP2, TOR2A, TOR4A, TPGS1, TRIM61, TSC22D2, TSFM, TSLIG3C, TSSK6, TTC19, TTC9C, TUBG2, TXNRD1, UAP1, UBA6, UBE2O, UBE2Z, UBFD1, UBIAD1, UCHL5, UFM1, UMPS,
UQCC3, UQCRQ, USF2, USP18, UXS1, VCL, VCPIP1, VPS4A, WBP4, WDR26, WDR38, WDR48, WDR54, WDR83OS, WWTR1, XRCC1, YJEFN3, YPEL1, ZDHHC18, ZFAND5, ZFC3H1, ZKSCAN5, ZNF469, ZNF511, ZNF593,
ZNF69, ZNF692, ZNF703, ZNF785, ZSCAN18, ZSWIM8
